plasminogen activation
Homo sapiens, Harmonizome dataset GO Biological Process Annotations 2015

The process in which inactive plasminogen is processed to active plasmin. This process includes cleavage at an internal Arg-Val site to form an N-terminal A-chain and C-terminal B-chain held together by a disulfide bond, and can include further proteolytic cleavage events to remove the preactivation peptide. (Gene Ontology, GO_0031639)

Link: http://amigo.geneontology.org/amigo/term/GO:0031639
Set type: biological process

Genes (7):
APOH DHCR24 F11 H2BC1 KLKB1 PLAT TMPRSS9
